Organism: Homo sapiens
Source: miEAA, miRWalk GO mature

microRNAs (3):
- hsa-miR-1-3p
- hsa-miR-124-3p
- hsa-miR-7-5p

microRNA set: GO0048263 determination of dorsal identity
